(-)-trans-H2-PAT
Homo sapiens, Probes & Drugs

Targets (5):
- HRH1 (histamine receptor H1): antagonist; biochemical pActivity 8.7
- HRH3 (histamine receptor H3): cellular pActivity 7.52
- HTR2A (5-hydroxytryptamine receptor 2A): cellular pActivity 6.33
- HTR2B (5-hydroxytryptamine receptor 2B): cellular pActivity 6.62
- HTR2C (5-hydroxytryptamine receptor 2C): cellular pActivity 6.37
